# negative regulation of secretion of lysosomal enzymes

Organism: Sus scrofa
Source: Gene Ontology annotations
Aspect: biological process
Evidence codes: IEA electronic annotation

Any process that decreases the rate, frequency or extent of secretion of lysosomal enzymes, the controlled release of lysosomal enzymes by a cell.

Genes annotated directly (1):
- NR1H3 (nuclear receptor subfamily 1 group H member 3): involved in, IEA

Identifier: GO:0090341
Parent terms: is a negative regulation of protein secretion; is a regulation of secretion of lysosomal enzymes
Regulates: negatively regulates secretion of lysosomal enzymes
